Gene group: Racemases and epimerases (RAE)
Species: Drosophila melanogaster
Database: FlyBase gene groups
Identifier: FBgg0000802
Parent terms: subgroup of Isomerases (ISO)
Child terms with annotated genes: Racemases and epimerases acting on carbohydrates and derivatives (RAEC) (7); Unclassified racemases and epimerases (RAE-U) (3)

Racemases and epimerases acting on carbohydrates and derivatives (RAEC) (7):
- Gmer (GDP-4-keto-6-deoxy-D-mannose 3,5-epimerase/4-reductase)
- CG9008 (uncharacterized protein)
- Rpe (Ribulose-5-phosphate-3-epimerase)
- CG10467 (uncharacterized protein)
- CG32444 (uncharacterized protein)
- Gale (UDP-galactose 4'-epimerase)
- Hsepi (Heparan sulfate C5-epimerase)

Unclassified racemases and epimerases (RAE-U) (3):
- Srr (Serine racemase)
- Amacr (Alpha-methylacyl-CoA racemase)
- Naxe (NAD(P)HX epimerase)
